Organism: Homo sapiens
Source: KEA3, ARCHS4.coexp library
Content: genes co-expressed with the kinase across public RNA-seq samples

Co-expressed genes (300):
CYTH1, PHYHIP, AGAP2, PACSIN1, SCN8A, YWHAH, LCP1, VSNL1, PDE2A, GRIN2A, ATRNL1, GP1BA, PSD3, GRIN1, KCNA2, SULT4A1, JPH4, HPCAL4, SMAP2, DAPP1, HCLS1, SIRPA, NAP1L2, PRKCG, ASPNAT,
SNAP91, TPPP, GRM5, STXBP1, KCNAB2, ABHD17A, LYN, CAMKK1, SLC8A2, NCDN, DNM1, SNN, RASSF2, ZNF365, SEPTIN5, KCNQ5, MTURN, NDRG4, PITPNM2, BSN, SNAP25, PSD, RASA3, RAB3A, CCDC92,
SLC17A7, FYB1, TTBK1, PIANP, ATP2B3, SSH2, HPCA, IQSEC2, MBNL1, AKAP11, CACNG3, MGAT5B, PRKAR1B, CEND1, PIK3CD, CPNE5, GABRD, PDZD4, DLGAP1, KCNT1, STX1B, ANK2, GNAO1, MAPK8IP1, AKNA,
SMIM10L2A, PHF24, PNCK, CAMK2B, DLG4, FRMPD4, CXCR2P1, PNMA8B, RPH3A, CCND3, DLGAP3, PTK2B, KCNS1, MTPN, SHC3, SCN4B, UNC5A, B3GAT1, GRK6, CELF2, RGS18, ATP1A3, STAT5B, TUBB1, MFAP3L,
IQSEC1, PTPRC, FAM78A, CHST1, SYN2, RIPOR2, CD37, CYFIP2, WBP2, PIK3CG, SNCB, KCNJ9, SV2B, SYP, MAPK8IP2, GABRA4, TGFB1, SLC6A17, RGS7BP, LRTM2, PPP1R9B, SLC12A5, KIF5A, RAB37, ABTB1,
SV2A, RAPGEF5, RAB11FIP4, BRSK1, TMOD2, LONRF2, PTPN18, FMNL1, LMTK3, CADM2, MAPK8IP3, HERC1, CORO1A, MAP1A, AQP10, NRGN, DNAJC6, ADCY1, LYNX1, PI4KA, IQSEC3, R3HDM4, NCS1, ADGRB1, GABRA5,
SCN2A, SNPH, GLT1D1, DIRAS1, LGI3, NGEF, GUCY1B1, PTPN5, TRIM58, TMEM151B, ST8SIA3, ABR, RASD2, SORL1, GNG7, TECPR2, RNF11, SEMA4D, SYNE1, CDKN2D, RASGRP2, MYO5A, MAP3K10, VAMP2, LMTK1,
SPOCK2, CAMKK2, CLSTN3, FAIM2, DMTN, GABBR1, PLCB1, NCOA4, GRK2, NRXN2, CNTNAP1, TRANK1, KCNB1, TSPAN33, KCNQ2, KIF1A, CASKIN1, MADD, ARHGEF9, RASGRF2, RUNDC3A, TNK2, KCNJ4, DDN, PITPNM3,
AK5, CA11, CALM1, MYCBP2, PREPL, MAN2A2, CAVIN2, PEX5L, KNDC1, PDE1B, CAMK2A, CAMTA2, MAX, SOWAHA, FERMT3, OLFM1, HRH3, KCNH3, IDS, FLI1, GAS7, RBFOX1, RAPGEF4, SLC25A23, CBX7,
MARCHF2, RAB6B, PIP5K1C, SCN1B, RGS14, BANK1, KLF13, ARHGAP30, NAPB, SPTBN4, CHRM1, UNC13A, WIPF1, ANO3, MBP, MPP1, GRIN2B, CHN1, ARPP21, TUBA8, CAMK1D, GP9, UNC13D, FAM163B, SCN2B,
ADAM11, CPLX1, ATP2B2, KIAA0513, SCAMP5, PTCRA, DOCK8, KIAA1549L, DOCK2, NYAP1, BTK, SEC14L5, CALM3, RIMS3, DOCK3, GPR158, ADGRB2, FBXL16, SYK, XK, PRKAR2B, TOLLIP, DIRAS2, SYN1, OPCML,
SNCA, DLG2, CMTM5, RAP1GAP, MOBP, KCNA1, MAP3K5, DGKZ, CPLX2, PPP3R1, HCN2, HACD4, PPP1R16B, SYNGR1, CHD5, DOK6, ARHGAP45, GRAP2, ATP8A1, MAPK1, FBXO41, CREG2, NIN, PPP2R2C, DNM3

Kinase: PRKCB (protein kinase C beta)
